Organism: Homo sapiens
Source: DisGeNET, curated associations
Class: Disease or Syndrome

Associated genes (7):
- CACNA1A (calcium voltage-gated channel subunit alpha1 A): score 0.76; CTD, GENOMICS_ENGLAND; 2 papers
- CACNA2D2 (calcium voltage-gated channel auxiliary subunit alpha2delta 2): score 0.51; CTD, GENOMICS_ENGLAND; 2 papers
- GABRB3 (gamma-aminobutyric acid type A receptor subunit beta3): score 0.50; CTD; 1 papers
- CACNA1H (calcium voltage-gated channel subunit alpha1 H): score 0.50; CTD; 0 papers
- JRK (Jrk helix-turn-helix protein): score 0.42; CTD; 1 papers
- KCNK9 (potassium two pore domain channel subfamily K member 9): score 0.31; CTD; 1 papers
- EFHC1 (EF-hand domain containing 1): score 0.31; CTD; 0 papers

Disease: Absence Epilepsy
UMLS: C0014553
